autosomal recessive spinocerebellar ataxia 20
Mus musculus, Alliance of Genome Resources disease annotations

An autosomal recessive cerebellar ataxia that is characterized by severely delayed psychomotor development with poor or absent speech, wide-based or absent gait, coarse facies, and cerebellar atrophy and that has material basis in homozygous mutation in the SNX14 gene on chromosome 6q14.

Identifier: DOID:0080066
Synonyms: SCAR20
Parent terms: is a autosomal recessive cerebellar ataxia
Evidence codes: IEA electronic annotation

Associated genes (3):
- Snx13 (sorting nexin 13): implicated via orthology, IEA based on MDM1 (Sce)
- Snx14 (sorting nexin 14): implicated via orthology, IEA based on SNX14 (Hsa)
- Snx25 (sorting nexin 25): implicated via orthology, IEA based on MDM1 (Sce)
